H3K4me3 endothelial cell of umbilical vein hg19 (part 2 of 2)
Homo sapiens, Enrichr library ENCODE Histone Modifications 2015

Set type: genes marked by a histone modification in a cell type, from ChIP-seq
Resource: http://genome.ucsc.edu/ENCODE/downloads.html

Genes, continued:
KIF5A, ZNF529, NATD1, PDE8A, KCTD21, KCTD3, CMTM7, DYNLT2B, GNMT, COXFA4L3, DGCR6L, TRIL, PPP2R3B, BOLA3, RAPGEF6, SCN3B, RFX7, NTSR1, PLD2, CDC26, ZNF335, RAB1B, TEFM, RELN, MATCAP2,
NGDN, RALYL, CDK8, TDRP, NGLY1, SHC3, NTF3, DLEU2, RAD17, LOC439994, WNT5A, ACP2, EPB41L3, SYT1, NUDT8, MIR3665, CACNA1G, TCEA1, DDX12P, BPTF, TONSL, ZNF570, LOC729234, TLE2, RAD21L1,
GRB14, EIF3L, TMEM126A, CMSS1, COL6A1, FDX1, KRABD3, MIR503HG, METTL24, TK1, MRPS12, PPP3R1, ST8SIA6, ROGDI, DPY19L2P2, MCOLN2, ARHGAP12, ERAL1, KCTD14, ANKRD33, TSR3, ZNF334, SLC35G2, ZNF613, NPY1R,
STRBP, KRT10-AS1, STK11IP, ZNF165, NPHP3-AS1, PLAAT4, ADPRM, DROSHA, SLC12A2-DT, TMTC2, ERLEC1, SLC71A2, GLUL, CYB5D2, DACT1, AP5Z1, SYDE2, SLC20A2, C14orf93, URB2, LOC284408, SYNGAP1, SLC25A27, FANCD2, IFIH1,
PKD1, SH3BP1, ZNF658, DEMA1, ITGB1BP1, CCNT1, SNORA17A, ZNF677, DAPK3, NDUFB9, LOC646762, COG1, UNC93B1, TMEM45A, CFAP161, CERS5, ING5, LOC100289178, RABL2B, PNKD, DIS3, MORC2-AS1, PTPN5, EPC2, GABPB2,
AMIGO1, VCAN, CKAP2, DTYMK, CDKN3, SRP54, PNPLA7, MACROD2, ICA1L, LOC653653, MBOAT1, RPUSD1, DYRK1A, PPP1R42, REV1, ZNF782, PAQR9, SDR39U1, MZT1, TASP1, P2RY1, H2BC14, LOC100127983, ITGA10, EFNA3,
ALDH16A1, SCNM1, OXSM, ZNF2, ARAP1, MTRR, AP5S1, GLMN, KCMF1, RBPMS2, CUL1, NIBAN2, DNAH6, TMEM42, INTS15, MIR3189, GK, TRIM4, QKI, LIMD2, DPYSL5, VPS53, PLCB4, BMS1, SMIM43,
NPNT, FRZB, PLAAT1, SOX12, COL25A1, PDE8B, CSTF2, BRF2, UBE2A, CCNQ, TMEM253, PTCD3, ZNF774, LRRC45, SURF1, C2CD4A, LOC100130557, ZCCHC2, PACSIN3, CDK11A, FMC1, SLIT3, TSPAN33, NIT1, LOC439949,
MAGI2, GTF2I, DNAI3, LOC100130987, BLM, C1orf53, LOC100499484, ZNF629, TAGLN, PPP1R14A, PITX3, ADRA2A, SARM1, PIM3, WDR5, CCNI2, CTH, YBX1, WARS2, CNKSR2, NDUFAF1, SCO1, CAPN15, SYNGR4, TIMM8A,
HTT, C1orf159, NUP62, LOC100131347, MIR3661, SP110, LOC100130015, TAPT1-AS1, TLK2, TEC, FANCG, MLF1, ALKBH4, RRP9, ZNF143, FAM161B, MCRS1, CCDC134, ADIPOR1, GADL1, MOCS2, LOC100289561, SCG5, SMAGP, SHFL,
GPT2, FAM78A, ADORA2A-AS1, CEP41, RAD51AP2, NBPF1, CCDC9, WDR35, ACTRT3, GGACT, DAGLA, UQCR11, LOC283194, CASP9, DRC5, TERF1, ATG2A, NELFCD, DKFZP434A062, JTB, TAF9, KBTBD11, OLFML2A, RASL11B, TAPBPL,
RFTN2, SYNCRIP, KCNJ12, SLF1, MMUT, MIR4783, SUPT16H, GPR173, MVB12A, APOBEC3D, BATF3, RASGRF2, CBX2, C17orf107, IFT172, TRAPPC4, ZNF833P, SMYD4, MIR4707, EHHADH, HINT2, SIRT5, PANX1, RETREG3, ANKRD13D,
NPL, SLC7A1, ELL3, SUSD1, C1QL4, UBA7, LOC100132707, PRDM10-DT, PIGM, GSTCD, LOC100499467, LINC00115, PCDHA4, UNC80, CHD3, DPY19L2, INSR, PEMT, RUSC1-AS1, ARHGAP29, TGFA, TTC4, LOC646851, RPS6KA2, ERAP1,
SPATA33, PDCD7, RNF103-CHMP3, SLC22A23, KCNG1, TBL1X, DPH3, UFSP1, NSUN5P1, SH3BGRL, HMGN4, CXCL2, TUBGCP4, LOC100506451, TRIM24, FBXL15, NOS1AP, LOC100128531, ADAMTS17, NHLRC1, FDXACB1, H2BC6, ZNF286A, ZNF223, CCDC13,
CXCL1, REC8, MGC72080, ORC1, TXLNA, PARP16, DCAF17, RER1, CNIH3, TMEM150A, ZFTA, KIAA0825, KLHL5, ELOVL2, LGALSL, HR, PGGHG, SEMA3C, EXOSC7, NUCB2, ITM2C, KIRREL2, WASF1, PCDHGB5, APLF,
IL15, ATP10D, ZXDA, ALDH1A3, ALKBH6, ARHGEF37, SPATA2, FMO4, MAPRE2, YJU2, SCAMP2, POC1A, GGTA1P, RITA1, HSD17B7, PCP4L1, SOX21, TIGD7, VLDLR, IFIT1, APIP, NFS1, LOC400752, LOC100128252, LETM2,
CCDC136, AHCTF1, SLC6A20, PGAM1, SAMD12, CERS4, CTNNBIP1, EPM2A, HAP1, FOXA3, LOC100271836, MITF, UBE2E3, PCDHB14, SPATA32, ZDHHC17, NR2C2, PWWP2B, GTPBP10, AKIRIN2-AS1, LOC147804, KLF3-AS1, NAA80, DDX19A, RECQL,
TMEM201, KLC4, EFCAB7, ARID2, CYP27A1, HCN3, REM1, NAV1, COQ8B, RIC1, C8orf33, BSCL2, NPAT, RBM10, JOSD1, GM2A, ZSWIM2, TTLL13, POP5, ELAVL2, SEMA6A, ADRA1B, PPP2R5A, PPL, LOC100506757,
VTA1, UPP1, GDAP2, LRAT, MOGAT1, ZNF793, CCDC124, IL11RA, NIPAL2, TMEM185A, RASGRP2, MBOAT2, TRMT13, FMNL2, GORAB, MRI1, ZNF333, ZNF134, H4C3, RFC4, SSH2, SOCS1, ENOSF1, COA6, PCBP4,
LOC729678, ZFPL1, MIR564, COX10, MIR424, ADPRH, NICOL1, MT1X, GSTO2, RSPH4A, ZNF257, SNORA61, CPSF3, DNAH11, GAN, SNORD68, MGC16275, TSC2, CACNB3, EEF1DP3, HDHD5-AS1, VAMP1, EFCAB6, ZNF791, KCNH1,
MRPL49, ZNF747, PKDCC, TMEM147, ZNF875, LINC00954, QNG1, METTL21A, APOBEC3B, NVL, C5orf63, DVL1, ZNG1C, MKS1, SRP72, CFAP65, MAOA, ARMC7, MESP2, IPO13, TSPAN12, ZFP91, SUGT1, RHPN1, ZNF787,
PFDN2, BMPR2, RAPGEF4, STKLD1, SPMIP4, ZNF354B, LOC100630923, NFATC2, PSMA2, ACBD7, TACR3, KPNA3, ZNF286B, NAA38, BPGM, CMYA5, APOLD1, AIFM1, ZNF514, IL1RAPL1, YY1AP1, KDM7A, SLC29A1, IGF2BP3, SNX24,
NFKBIZ, ASPSCR1, ZNF813, BHMT2, TBXAS1, XXYLT1, AGBL4, KAT2B, TEDC2, FAM167A, CORO1B, RCE1, POLA1, ABTB1, STT3B, MRPS27, SLC6A6, ADISSP, LOC286467, RNF40, ECD, RABEPK, ZNF252P-AS1, ARMH4, ZNF585B,
GDPGP1, MIR330, PAN2, LOC100506783, ZNF561, PDK2, DCAF6, PPIL6, TMEM14B, LLPH, IRAK1BP1, EIF4E1B, SLC19A3, NONO, FBXO45, UNC5A, RAMAC, CTDNEP1, STT3A, DNMT3B, C1orf220, DNAAF3, LUZP2, HSD17B7P2, CTSF,
ZNF101, UBE2E1, MIR1469, PDE1A, ZNF431, TRIM6-TRIM34, ZMYND10, CEMIP2, CLP1, CACYBP, CROCC, LOC645513, ZNF845, ALKBH5, ZNF142, KCTD11, EID3, AGFG1, MCIDAS, YAE1, HMSD, RAB12, NICN1, MIR92B, CATSPER2P1,
TMEM229B, LRRC8C-DT, SNORA70, LOC100505681, SNORD74, EFCAB10, KCTD5, SLC66A1, PABIR2, AUP1, FTSJ3, EFHC2, PEX39, RHBG, LYPD5, FAM86B1, RAB3C, CA5B, FBLN7, ZNF711, RANBP9, RGS10, ZBTB6, RTP4, RAB5B,
VSIR, MRPL32, KNDC1, RAB20, MFAP3, HYI, LOC100505715, RAP2B, ATP8B1, FGF22, MTFR2, NIPSNAP3B, CERS2, ESRRA, ZNF322, OTULINL, EMC3, GPN1, DYNLRB2, TATDN1, PTMS, CCBE1, DGKD, TAC1, CDCA2,
DLGAP1, TMEM169, NSUN5P2, GARS1, ACP1, CLMB, CEP83, KLHDC1, ANKEF1, RPL7, VPS50, HIVEP1, NHLRC4, ZNF397, SVIL, CRYZ, LOC645166, CCDC85B, ARHGAP6, CCDC68, ZWINT, SEC23B, RDH14, CFAP77, MCM10,
RNF212, PEX11G, CPE, TAOK1, ZNF829, RPP25, HSPA1L, CXADR, RBBP5, CDK5R2, BSG, ZNF132, ARHGAP20, CABCOCO1, ARHGEF17, GTF2F1, RFWD3, LOC100128071, CCZ1, LINC00240, ASXL3, GPR152, DNAJC6, CIPC, C1orf122,
SNORD60, ABCE1, ARID1A, DHFR2, C2orf42, FAM81A, PRR16, MROCKI, ICOSLG, NCAPD2, CATSPERZ, ALOX5, NAT14, DOCK8, STK32C, PRIM2, DACH2, ZNF107, TCP1, ZKSCAN2, GNG8, TLE5, ISY1, MIR3621, MIR30A,
LNP1, AIP, HAGH, OSTM1, MT1M, LIG3, FLJ35024, AGO2, TFAP2E, MIR423, COPA, MIR1470, ADGRG6, KCNE5, EIF1AX, FUNDC2, PRELID1, CBS, PPP1R3C, PASK, ZDHHC14, NADSYN1, CNPY4, C2CD5, CCS,
WBP1, SMAD3, FHIP2B, THOC1, MTMR7, ARIH2OS, PHLDA3, CHSY1, H4C12, PMS2P5, CEP250, ANKS1A, GIT1, SNX22, DCTN5, SHOC2, SPATA4, NEK8, OAS3, ARHGEF7, SLC13A5, SOWAHA, ANO5, GMFG, AMMECR1L,
TOM1L2, NHSL2, SLIRP-OT1, UGT8, TBCK, DUSP3, ZFP91-CNTF, GSX2, ZNF385B, GPR161, L3MBTL4, LINC00265, SLC25A53, POLR1H, ARMC6, PRKAA2, SLFN13, FAU, FLYWCH2, SGK3, BMS1P4, TMCO1, CIMIP2C, MCPH1, CAPG,
VRK3, URGCP, LAPTM4A, HEXA-AS1, RHOD, ME1, RNF32-DT, C2orf76, IGSF9, MAPK1, VMA21, NDUFAF4, DDX39B, GJA3, BAG2, PSMC3IP, MAP4, LOC154761, NEURL1B, USE1, STRADB, USP46, FAM222A, ZNF22-AS1, AMIGO2,
CHMP1A, ZNF566, ARID3A, DNAH10, ZFYVE28, EVC, ALG3, LOC100131067, ARRDC2, ZNF584, PMVK, SLC52A2, NAGLU, CYP39A1, H4C8, ABHD11, B3GAT2, SMPD3, MRPL9, RXFP3, METTL25, ZNF771, BLOC1S3, DNAI1, H2AC25,
ZFP37, PNMT, CCDC97, RPRM, RRN3P3, EBPL, TOB2P1, FBLN1, LOC441242, UBR7, PIGX, ARHGEF26-AS1, MOB1B, BPHL, NKIRAS2, TIAM1, LACC1, HIF3A, AARD, PITPNC1, WDR54, DLX2, ZNF582, NECAP1, ANKDD1A,
HNRNPA1L2, NLRC3, SAXO2, PROX1, ZBTB37, INO80D, B4GALT6, MCM3AP, GLT8D1, KDM4A, RBBP4, LOC100288069, SPSB3, FRY, SUPT5H, DOLK, RAET1G, FAM24B, ZDBF2, ANKRD18B, CCDC157, PRKAR1B, TOM1L1, C1R, CREB3L1,
SPINK2, PNMA8A, PEF1, LIMD1, SEC24B, PBX2, UBL5, POU3F2, LSM7, LY6S-AS1, HMCN1, CIDECP1, MSH3, LYPLA2, ZNF174, ZNF300, ABCG2, ZNF571, CCDC180, SNCB, BCKDHA, OAS2, ALG14, HELQ, LOC220906,
CBX4, LOC148189, DNAH8, ALDH3A2, ZSWIM4, ZNF57, CDKN2B-AS1, SP5, ULK1, ZDHHC23, ICAM5, CEP131, MIR23A, UFC1, ZNF75A, CDK11B, IER5, GPN3, ZNF354C, ZFAND3, THAP8, SELENOM, TBPL2, YIPF1, ALG8,
C19orf73, SNORD30, ZCRB1, B4GALNT4, KCNN2, ZNF768, GOT1, CENPQ, PPP1R13L, RAB21, ALDH5A1, KDM1B, ORC6, PACS2, PEX16, LRWD1, FAM201A, LOC375295, FHIP1A, TRIM45, ZNF461, SNORA78, TMEM150C, P2RX5, SEPTIN11,
GON7, MARK2P9, PTGFR, MAP1A, SRCIN1, SLC16A10, SYCP2L, RPLP1, RPL27A, BSDC1, TMEM67, NME4, DOK7, BAIAP2, PELO, RAB11FIP4, POFUT2, CDKL2, RABGGTA, NOTCH2NLA, GRK3, ZFP3, SH2D5, CFAP91, NME6,
PTGES2, HES2, CDC23, GSG1L, EIF3F, SYT17, ZHX2, SEMA3G, SDC1, RMND5A, FAM229B, MIR4638, OSBP2, SLFN12, NUDT15, PSCA, AGBL2, SNRNP200, ARFGEF1, VTRNA1-1, LRP12, ITGA11, LLGL2, CNN3, NPPC,
SYT9, GPRASP3, UBXN8, CFAP263, ATP5MK, TUBA8, RIMS3, EXO1, SLC25A46, ZNF76, NDUFA2, VCF1, RAB19, CLYBL, CLOCK, MIB1, EFHD1, KBTBD3, LAP3, SLC66A1LP, MELTF, RAB39A, RNF38, AP3B1, PDX1,
PIGS, HELB, BTBD9, DMXL1, RTKN2, PNO1, MAPKAPK5, TMEM98, SLC31A1, SORT1, OTUB2, TMEM163, EFCAB12, HACD4, GMDS, AHCY, ZNF112, ZKSCAN8, HCG11, NCK1, SPATA7, TAF4, SYTL2, PDZRN4, CHRNA5,
LOC100129845, H2BP1, VTI1A, ZNF451, DNAAF11, ADH5, ECT2L, CYP4V2, TAL1, RIPOR2, SUPT6H, UTP20, VIRMA, LRFN2, RWDD4, PSMB2, CTDSP1, GRK6, JPH3, NOC3L, HOXB13, UBXN2A, C11orf71, LOC93622, PSMC4,
SAMD5, BRAP, RERG, H2BC11, ANAPC1, ZFP82, FAHD1, AKAP8, FOXK1, RAVER1, CEP70, MEX3B, ORAI1, SYVN1, STK32B, WDR70, JADE2, DNER, THAP12, PCDHGA3, CSTF1, DUS4L, MIR762, LOC388588, ILDR2,
PLA2R1, ORC4, SYNPO2, HECTD2, EXOSC8, CCDC181, TNRC6B, HILPDA, IRX3, PLCD4, LIMA1, THRB, NT5M, NIPBL, LOC641298, NUDT22, TMED1, SMUG1, MB21D2, PDE7A, CCDC24, C1QTNF4, GEN1, JAG2, ZNG1E,
SLC25A33, RAP1GDS1, NALCN, CREG1, FBXO25, MEIG1, POLR3GL, ORC2, IDUA, INTS14, MDFI, NPEPPS, PODXL2, PHTF2, LOC255130, MRPL27, ASTN2, CMTM4, KAZALD1, PLEKHA2, SLC16A13, EMSY, ZNF69, PBXIP1, FSD1L,
PAIP1, TGOLN2, KCNF1, PARPBP, ARID5B, SEMA5B, DISP3, LOC100506033, BCAP31, ZNF785, DLG1, FLVCR2, ZNF214, SHANK3, DENND6B, NFIA, HIRIP3, METTL18, PTRH2, TGIF1, POLR1A, UBE2D4, DDIT4L, LINC02872, YKT6,
ZNF579, PIGU, JAZF1-AS1, MCTP1, MIR4469, SCRIB, MIR3936HG, ANKRD18A, LRRK1, MTIF2, GPR3, ATIC, RPL39L, LOC100128640, SNORA21, C1orf174, HOXC9, GPATCH1, LOC100288842, DIAPH2, LRRC37BP1, TAPT1, KAT6A, RNU6ATAC, LOC100134713,
KIF9-AS1, FAM91A1, LOC100506930, MAPK7, NFE2L3, ZFAND4, PF4, LOC255512, TRAPPC2L, IMPDH1, PTH2R, ZNF321P, FBN2, SP3, MRPL20, MRPL55, INPP4B, KPTN, IFNLR1, ARHGAP45, RNF138P1, NCS1, MRPL47, MAPK9, UAP1L1,
CORO1A, THAP10, TBX1, CTDSPL2, ZCCHC9, IFT56, VWA3B, ABI3BP, MPZL3, NUBP1, ANKRD29, ANKRD40, UROD, AXDND1, ONECUT1, GLIDR, LOC441461, PM20D2, NAPRT, ACTG1, SPEN-AS1, FBXL13, LOC100505933, ENO1, SUGP2,
RALGPS1, LOC100134368, IRS4, GULP1, LRRC71, ATP5ME, PLEK2, NMT1, SEMA4F, ACOT12, GNE, BIRC3, ATXN10, MAN1B1, TCP11L2, SCN9A, CIART, CPSF7, ZNF285, ADM2, NMU, ZDHHC16, TDP2, SIAH2, WDR45,
EHBP1L1, POPDC3, APBB1, DOCK2, PPP1R21, FBXL7, IL6R, CD24, TTC29, ZNF761, MAST3, LOC100507050, NDUFAF3, THAP7, ZNF568, HLX, RAB3B, LOC100506649, TNK2, MIR3678, DEGS2, PFKM, PLXNC1, PHAF1, IFT70B,
APH1B, TESC, SFXN4, ACOT8, CTNS, AMZ2, PDZRN3, LOC439990, ZBTB20, JOSD2, FIBCD1, TDG, LOC84989, PRKAB1, MRPL11, FRMPD1, ASTE1, WBP11, GPER1, ANKS1B, MVD, PDIA3, NRARP, TVP23B, ATP6V0D1,
CCDC57, USP20, CCDC34, MRPS23, MYO9B, C3orf62, BPNT1, LOC285074, LYL1, DNALI1, NR1H2, CNNM2, LOC100130950, THOC7, STRA13, FGFRL1, FLJ35946, LYRM7, RYBP, PIGB, PRSS35, NUP42, MKRN3, ARID3B, ABCG4,
SNORA7A, PPP1R12A, LMNB1, TATDN3, DGAT2, RPL26L1, CDT1, C5orf22, ZNF416, NAA25, SRSF8, BROX, TSGA10, NIPAL1, PLLP, TMEM86A, SGSH, GSTP1, WNT10B, SLK, ANKRD45, CEP120, PPHLN1, CR1L, ACIN1,
MIR3655, SLC26A11, PIP4K2B, EXOC3, SMARCA2, LOC643770, PLIN2, GPR37, MAT2A, UBE3B, DAPK2, FNDC1, SLC71A3P, ANKMY1, RAP2A, MUTYH, FAABTP, SLC25A16, DNAJC19, IL18BP, PLS1, TMEM8B, CGREF1, F5, INO80,
ANGPT1, NDUFA1, OGFOD1, TOLLIP, ZCCHC14, ZNF300P1, PI4K2A, FAM168A, FUT2BP, LRP3, COA7, MIR4748, TMEM63A, SLC18B1, NPB, C18orf54, MSL3B, DDX1, ZNF530, TMEM203, MIIP, ZNF20, PIANP, HSD52, MIRLET7I,
LOC100630918, ANXA4, PRPF31, HPDL, ADCY1, DEF8, SCCPDH, PUS7L, QARS, TMEM59L, SMIM13, LOC728613, FLT4, MAP3K3, EIF1AD, RCAN1, RAD21-AS1, LPP-AS2, RBP7, B3GNT7, SNAI3, DRC7, GNS, H2AC14, RFX1,
ANKIB1, ADAT3, TRUB2, FOXP1, LOC400657, PADI2, MIR3656, KLHL32, MRPS2, KCNC4, BRD3, YWHAQ, ZNF248, SUSD4, ZNF717, HTR7, CLDN3, IGSF8, LOC100507053, JAK3, PFKFB4, KCNJ2, CITED1, TBC1D30, EZR,
FAM219B, NUMA1, OCRL, NDUFB11, THBD, ZNF428, SCIN, CCDC22, FAM185A, SIX4, ENPP1, ZNF362, NUP160, MFSD6, CFAP144, DYSF, POMP, MCCC2, MAN2C1, SLC39A1, EGR4, POU4F2, MAP1S, PCLO, LINS1,
GINS2, AUNIP, THEM4, BTAF1, DACT3, STARD4, HELZ, GGT7, CGGBP1, DHX57, GRHL1, MTERF3, TRIM28, TBCD, DPP7, RNF20, PEX26, CXCL11, TRPT1, YIF1A, SQSTM1, ARFGAP2, TUBGCP2, IRS2, CAMSAP1,
LOC100507032, CYP46A1, ARHGAP40, AAR2, ELOB, PIP5KL1, RHCG, HYKK, IFIT2, SLC44A1, GLIPR1L2, VAT1L, ACBD4, TMEM35B, TMEM208, P3H3, RTN1, FAM181B, KIAA0513, ZCCHC17, CACNB2, ILF2, SDK1, COQ6, HTRA3,
GATAD2A, SELENOF, BCS1L, OXLD1, SH3RF2, RBM24, ATF7IP, SUDS3, POLR2J, LOC284798, DNMBP-AS1, YRDC, AVPI1, LETM1, RPS10-NUDT3, GFRA2, E2F2, OXGR1, ANKRD27, CXCL3, GNB2, MYNN, RHOBTB1, ARMC3, PRKAB2,
TOMM20L, SPECC1, FST, TOMM40, ZNF33B, PREPL, UBE2B, ZC3H12C, ARMC9, EPSTI1, EBF1, PLEKHG2, LOC100130275, TYW5, YTHDF2, MAP3K10, MSI1, HTT-AS, LENG1, DPYS, HDHD2, FRAS1, SMIM26, SERP2, LOC339874,
CNR1, RNF31, TCEANC, HOOK1, SYN2, PYCR1, LMF1, EREG, ARHGAP11B, SYF2, INTU, TNFAIP3, RIC8B, MPDU1, STUB1, ENPP4, SFT2D1, RAVER2, FBXO47, FIGN, ARHGAP17, LOC100286793, CPOX, TMEM205, NFATC4,
MECOM, TPRN, RC3H2, PDZD11, RBM42, AP1S3, LOC340544, BTN3A1, ZNF641, DNAAF19, PMS1, TNFSF12, TBXA2R, GREB1L, FBXO39, SLC2A4, VAV3, C2CD3, LOC338758, USP4, TNFSF12-TNFSF13, MARCHF4, IFIT5, SEMA4B, VPS28,
POM121C, ZNF25, WDR3, NDUFA13, MEX3A, THAP7-AS1, CAPN10, SYN1, STAC, FBXO2, STX4, CITED4, CLPTM1L, TDRD9, TTPA, TTC32, MYO15B, ZNF789, AQP3, NUDT19, TIMM13, LOC100130522, ERMARD, MRPL45, NAP1L4,
RRAGC, TARS2, SLC35E1, PARP14, ZNF700, ZNF587, GMEB2, NDUFV2, ANKK1, NSL1, LOC100507589, ARNT2, DPY19L2P4, AKR7A3, DPCD, EFCC1, NALF1, AFTPH, CDK2AP2, WDR75, ARPC4
